microRNA set: AFMID
Species: Homo sapiens
Database: miEAA, miRTarBase mature

microRNAs (15):
- hsa-miR-4433b-5p
- hsa-miR-4683
- hsa-miR-1270
- hsa-miR-335-3p
- hsa-miR-6790-5p
- hsa-miR-433-3p
- hsa-miR-374a-5p
- hsa-miR-7154-5p
- hsa-miR-3657
- hsa-miR-7977
- hsa-miR-4658
- hsa-miR-574-5p
- hsa-miR-4433a-5p
- hsa-miR-3659
- hsa-miR-620
